Disease: Venous Infarction, Brain
Species: Homo sapiens
Database: DisGeNET, curated associations
UMLS: C0751954
Class: Disease or Syndrome

Associated genes (5):
- CYBB (cytochrome b-245 beta chain): score 0.30; CTD; 1 papers
- FGF2 (fibroblast growth factor 2): score 0.30; CTD; 1 papers
- GPR17 (G protein-coupled receptor 17): score 0.30; CTD; 1 papers
- PLAT (plasminogen activator, tissue type): score 0.30; CTD; 1 papers
- SIRT1 (sirtuin 1): score 0.30; CTD; 1 papers
